IFNA14 (Homo sapiens): relations recorded in curated interaction databases

IFNA14 interacts with EIF2AK2 (BioGRID) [PMID 33961781]; GMEB1 (IntAct) [PMID 33179750]; GRHL2 (IntAct) [PMID 33179750]; IFIT1 (IntAct/BioGRID) [PMID 26186194, 28514442, 33961781]; IFIT3 (IntAct/BioGRID) [PMID 26186194, 28514442, 33961781]; IFNA1 (IntAct/BioGRID) [PMID 28514442, 33961781]; IFNA13 (IntAct/BioGRID) [PMID 28514442, 33961781]; IFNA21 (IntAct/BioGRID) [PMID 28514442, 33961781]; IFNA5 (IntAct/BioGRID) [PMID 26186194, 28514442, 33961781]; IFNA6 (IntAct/BioGRID) [PMID 26186194, 28514442, 33961781]; ISG15 (IntAct/BioGRID) [PMID 26186194, 28514442, 33961781]; MEOX2 (BioGRID) [PMID 32296183]; MXD1 (IntAct) [PMID 33179750]; MXD4 (IntAct) [PMID 33179750]; PDCD11 (BioGRID) [PMID 33961781]; PLAT (BioGRID) [PMID 26186194, 33961781]; SLTM (BioGRID) [PMID 33961781]; SPATS2L (BioGRID) [PMID 33961781]; STAT1 (BioGRID) [PMID 33961781]; STAT3 (IntAct) [PMID 33179750]; STIM1 (BioGRID) [PMID 26186194]; TCF4 (IntAct) [PMID 33179750]; TGIF2LX (IntAct) [PMID 33179750].
IFNA14 is in a complex with IFNAR1 (IntAct) [PMID 12040185, 14681455, 15561601, 23046138, 30936491]; IFNAR2 (IntAct) [PMID 12040185, 14681455, 15561601, 23046138, 30936491]; JAK1 (IntAct) [PMID 12040185, 14681455, 15561601, 23046138, 30936491]; TYK2 (IntAct) [PMID 12040185, 14681455, 15561601, 23046138, 30936491].